Curated Gene Ontology annotations of one organism
Evidence codes: ISS sequence or structural similarity

mitochondrial inner membrane (cellular component, GO:0005743)
- MT-CYB (Cytochrome b): located in, ISS

Organism: Cyanocitta stelleri
